# triacylglycerol lipase activity

Organism: Schizosaccharomyces pombe
Source: Gene Ontology annotations
Aspect: molecular function
Evidence codes: IBA biological aspect of ancestor; IEA electronic annotation; IMP mutant phenotype; ISS sequence or structural similarity

Catalysis of the reaction: a triacylglycerol + H2O = a diacylglycerol + a fatty acid + H+.

Genes annotated directly (6):
- ptl3 (triacylglycerol lipase): enables, IMP PMID:22592553; IEA; ISS
- SPOM_SPAC57A10.08C (carboxylic ester hydrolase): enables, IBA
- ptl2 (triacylglycerol lipase): enables, IMP PMID:22592553; IEA; ISS
- atg15 (autophagy-associated lipase Atg15): enables, IEA
- ayr1 (1-acyldihydroxyacetone phosphate reductase): enables, IEA; ISS; IBA
- ptl1 (triacylglycerol lipase Ptl1): enables, IMP PMID:22592553; IEA; ISS

Identifier: GO:0004806
Synonyms: TAG activity; triglyceride lipase activity
Parent terms: is a lipase activity; is a carboxylic ester hydrolase activity
